Set: Increased Susceptibility To Herpesvirales Infection Induced Morbidity/Mortality MP:0031026
Species: Mus musculus
Database: Enrichr library MGI Mammalian Phenotype Level 4 2024
Set type: genes associated with a phenotype
Resource: http://www.informatics.jax.org/

Genes (21):
- Agbl4 (ATP/GTP binding protein-like 4)
- Agbl5 (ATP/GTP binding protein-like 5)
- Cgas (cyclic GMP-AMP synthase)
- Diaph1 (diaphanous related formin 1)
- Flt3 (FMS-like tyrosine kinase 3)
- Foxn1 (forkhead box N1)
- Hcfc2 (host cell factor C2)
- Ifnar1 (interferon (alpha and beta) receptor 1)
- Ifng (interferon gamma)
- Ifngr1 (interferon gamma receptor 1)
- Il15 (interleukin 15)
- Kcnj8 (potassium inwardly-rectifying channel, subfamily J, member 8)
- Msr1 (macrophage scavenger receptor 1)
- Prf1 (perforin 1 (pore forming protein))
- SLFN12
- Sting1 (stimulator of interferon response cGAMP interactor 1)
- Tlr9 (toll-like receptor 9)
- Trim14 (tripartite motif-containing 14)
- Usp20 (ubiquitin specific peptidase 20)
- Zcchc3 (zinc finger, CCHC domain containing 3)
- Zdhhc1 (zinc finger, DHHC domain containing 1)
